Set: negative regulation of B cell activation
Species: Homo sapiens
Database: Harmonizome dataset GO Biological Process Annotations 2023
Description: Any process that stops, prevents, or reduces the frequency, rate or extent of B cell activation. (Gene Ontology, GO_0050869)
Link: http://amigo.geneontology.org/amigo/term/GO_0050869
Set type: biological process
Association: gene-biological process associations from curated gene annotations
Measurement: association by literature curation

Genes (21):
ATM PARP3 INHBA LAPTM5 TNFAIP3 LYN TNFRSF21 TYROBP FOXJ1 BANK1 MNDA CD300A ID2 SAMSN1 RC3H1 INHA FCGR2B SFRP1 TNFRSF13B IL10 CTLA4
